Disease: autoimmune hepatitis
Species: Mus musculus
Database: Rat Genome Database disease ontology annotations
Description: An autoimmune disease of gastrointestinal tract that results in inflammation located in liver caused by the body's immune system attacking the liver cells.
Identifier: DOID:2048
Synonyms: autoimmune chronic active hepatitis; autoimmune chronic hepatitides; Autoimmune Chronic Hepatitis; autoimmune hepatitides; autoimmune hepatitis with centrilobular necrosis
Parent terms: is a autoimmune disease of gastrointestinal tract; is a Chronic Hepatitis
Evidence codes: IDA direct assay; IEP expression pattern; IMP mutant phenotype; ISO sequence orthology

Genes annotated directly (41):
- F2 (coagulation factor II): ISO PMID:20821236 | disease progression, ISO PMID:21711423
- Pdcd1 (programmed cell death 1): IEP PMID:19781375; ISO PMID:23869988
- Cyp2d9 (cytochrome P450, family 2, subfamily d, polypeptide 9): ISO PMID:3186722
- Il2 (interleukin 2): ISO from CTD PMID:21227906; ISO PMID:29233784 | disease progression, ISO PMID:29323192
- Ccl2 (C-C motif chemokine ligand 2): ISO from CTD PMID:21227906
- Tnf (tumor necrosis factor): ISO PMID:9047083
- Aldob (aldolase B, fructose-bisphosphate): ISO from CTD PMID:16115720
- H2-Eb1 (histocompatibility 2, class II antigen E beta): ISO PMID:11182227; ISO PMID:17050030 | susceptibility, ISO PMID:10573514; ISO PMID:15763345
- Vegfa (vascular endothelial growth factor A): ISO PMID:26615570
- Hras (Hras proto-oncogene, GTPase): ISO PMID:9195373
- Pdcd1lg2 (programmed cell death 1 ligand 2): IEP PMID:19781375
- Il6 (interleukin 6): ISO from CTD PMID:21227906
- Il18 (interleukin 18): ISO from CTD PMID:21227906
- Ifng (interferon gamma): ISO from CTD PMID:21227906
- Il10 (interleukin 10): ISO from CTD PMID:21227906
- Adipoq (adiponectin, C1Q and collagen domain containing): ISO PMID:19301087
- Lep (leptin): ISO from CTD PMID:21227906
- Pdia3 (protein disulfide isomerase associated 3): ISO PMID:20208391
- Il13 (interleukin 13): ISO from CTD PMID:21227906
- Vdr (vitamin D (1,25-dihydroxyvitamin D3) receptor): ISO from GAD PMID:15118671 | susceptibility, ISO PMID:15683428
- Ccl5 (C-C motif chemokine ligand 5): ISO from CTD PMID:21227906
- H2-Ab1 (histocompatibility 2, class II antigen A, beta 1): ISO PMID:17050030; ISO PMID:20007077
- Il4 (interleukin 4): ISO from CTD PMID:21227906; ISO PMID:30034292 | susceptibility, ISO PMID:26735262 | treatment, IEP PMID:30034292
- Cxcl1 (C-X-C motif chemokine ligand 1): ISO from CTD PMID:21227906
- Cd274 (CD274 antigen): IEP PMID:19781375
- Mir223 (microRNA 223): IMP PMID:31826604 | treatment, IDA PMID:29145157
- Cyp2d22 (cytochrome P450, family 2, subfamily d, polypeptide 22): ISO PMID:10435724
- Zfhx3 (zinc finger homeobox 3): ISO PMID:20534899
- Dnase1 (deoxyribonuclease I): ISO PMID:28263100
- Il21 (interleukin 21): exacerbates, ISO PMID:27386263
- Il22b (interleukin 22B): ISO from CTD PMID:21227906
- Cxcl3 (C-X-C motif chemokine ligand 3): ISO from CTD PMID:21227906
- Mir155 (microRNA 155): ISO PMID:29420849 | treatment, IMP PMID:30290123
- Fas (Fas cell surface death receptor): ISO PMID:26429926 | treatment, IEP PMID:28551553
- Ctla4 (cytotoxic T-lymphocyte-associated protein 4): susceptibility, ISO PMID:30320190
- Il9 (interleukin 9): ISO from CTD PMID:21227906
- Tgfb1 (transforming growth factor, beta 1): ISO from CTD PMID:21227906
- Il5 (interleukin 5): ISO from CTD PMID:21227906
- Stat4 (signal transducer and activator of transcription 4): susceptibility, ISO PMID:28977835
- C1s1 (complement component 1, s subcomponent 1): ISO from CTD PMID:11390518
- Fasl (Fas ligand): treatment, IEP PMID:28551553
